# MECOM (MDS1 and EVI1 complex locus)

Organism: Homo sapiens
Source: ChEA3 tissue library, prostate
Content: genes co-expressed with the factor in samples of this tissue

Co-expressed genes (300):
CCDC13, SBK1, SAMD12, MEIS2, GABRA3, HMGA2, GABRP, OR2U2P, HLA-V, KCNK6, CYP3A5, ADGRE2, RASGRP3, SHROOM4, NAV3, EPB41L4A, DST, MACC1, OR51D1, LYST, CLIC6, ALPK1, GABRE, SRRM4, MAML2,
KCNJ5, ITGB8, PEAK1, MRNIP, CDK12, RILPL2, EVA1C, SRGAP1, DGKA, BTBD19, SLC14A1, PLEKHA1, SPTBN1, KLF8, TPM4, ANKLE2, ARHGAP21, WTIP, CDKL5, PLA2G7, SLC22A20P, NPAS2, MAST4, NAV2, RNF217,
DOCK9, CHD7, BEST1, C15orf40, RREB1, SOD2, BCL2, RPS6KA5, ZNF486, REL, L3MBTL4, LARGE1, IKZF2, SP140L, DUOX1, ALG11, AOPEP, AMPD3, SLC37A2, FLI1, CASP10, TIAM2, POU2AF1, RPL9P16, GADL1,
TRAF3IP2, ETV6, TAF8, MCC, RABGAP1L, USP53, KANK1, TRAF1, ERC1, KCNJ6, MYLK3, CFLAR, GABRA2, AHNAK, ALDH1L1, ARL10, RGS12, FRMD4B, BACH2, RP11-307A17.2, TMEM106A, TIAM1, AL023806.1, GCNT3, KYNU,
RDH16, CEACAM1, RP1L1, CACNA1A, CHP2, NIP7P2, PXYLP1, ETS2, HSD17B2, PAPOLG, BHLHE40, DNAH11, SP100, ANKLE1, ADAMTS9, ZNF471, MDN1, PLEKHM1P1, PRDM1, ZNF430, KIF13A, NUTM2G, CHST12, KLRD1, ERVW-1,
SYNJ2, MROH7, SLMAP, GAREM1, GOLGA8R, TRIM38, ADGRF1, TCF7, MTO1, PPP5D1P, GALNT5, MCFD2, AKAP13, PHLDB2, SLC14A2, RPS3P2, TBCK, OPA3, NIPBL, RGMA, ABHD12B, FUT2, CYP3A51P, WHAMM, SOX7,
DAPK2, RP11-10O17.1, NLRP1, DPY19L2P2, PLAGL1, INO80C, SPATA31G1, UGT1A1, ETS1, KRT26, CDH8, FLRT2, SCHIP1, RP11-300D11.3, MR1, FBXO32, MACF1, KIAA1217, OLA1P3, PLA2G4C, SMAD3, ZNF292, KLF7, CREB5, LINC02898,
MTUS1, RNF152, ATXN3, KRT40, TRIM56, C4BPB, DENND2C, C2CD3, TAC4, MYORG, SLC35E3, SDR42E1, EGR1, CYB5R4, TCP11L2, RBMS1, SALL3, NOS1, ATXN7, ARHGEF28, CD55, SMCO2, FP325331.1, GSDMB, MAP3K4,
APOL6, MRPS5, TOGARAM2, SDHCP3, RP11-385D13.1, PRKCE, ANKRD50, CLDN1, PSTPIP2, LRRTM4, RBMS3, CCDC30, C12orf76, KLF5, OTUD4, LRRC4, ATP6V0A2, THADA, SEPTIN7P2, LRCH3, ZSWIM6, AQP7, CREBRF, USP31, MTAP,
RAPGEF2, ARHGAP26, FMN1, TRPM6, PRRC2C, FBXL2, MUC4, IRGQ, RUNX1, PIGL, TCAF2, ZNF7, MED9, ZNF445, L3MBTL1, KIAA2012, CRYBB2P1, METTL21A, C3orf52, ACOT11, FAM228B, OR5C1, SLFN12L, FOXQ1, AUTS2,
GTF2IRD2, ZNF619, AC073065.3, TNR, CCL28, ALOX12P2, CYP4F11, MCF2L2, PTPN14, RP11-308D16.2, FCN1, ARAP2, ZC3H11D, RP1-76C18.1, ZNF519, BAZ2B, SMG1P7, ATP10B, PCYT1B, GIPR, POLR2J3, CLK4, CDKL1, SGPP2, HELB,
GYG2P1, SIK3, FGD6, PAK1, ITGA2, MTRFR, BRWD3, COL27A1, RESF1, DOCK5, SSTR2, SYNE2, MBD5, ZNF333, NRIP2, STARD9, WWC2, PARP6, SATB1, CACNB4, WHAMMP3, ITSN2, LTO1, AP000347.2, CATSPERG
